cardiac chamber morphogenesis
Homo sapiens, Harmonizome dataset GO Biological Process Annotations

The process in which a cardiac chamber is generated and organized. A cardiac chamber is an enclosed cavity within the heart. (Gene Ontology, GO_0003206)

Link: http://amigo.geneontology.org/amigo/term/GO:0003206
Set type: biological process
Association: gene-biological process associations from curated gene annotations
Measurement: association by literature curation

Genes (28):
- FOXH1 (forkhead box H1)
- HEG1 (heart development protein with EGF like domains 1)
- JAG1 (jagged canonical Notch ligand 1)
- GSK3A (glycogen synthase kinase 3 alpha)
- FOXF1 (forkhead box F1)
- RNLS (renalase, FAD dependent amine oxidase)
- NOTCH1 (notch receptor 1)
- GRHL2 (grainyhead like transcription factor 2)
- CPE (carboxypeptidase E)
- NPY2R (neuropeptide Y receptor Y2)
- SHOX2 (SHOX homeobox 2)
- GATA4 (GATA binding protein 4)
- ISL1 (ISL LIM homeobox 1)
- SFRP2 (secreted frizzled related protein 2)
- GATA3 (GATA binding protein 3)
- HEY1 (hes related family bHLH transcription factor with YRPW motif 1)
- TBX20 (T-box transcription factor 20)
- SEMA3C (semaphorin 3C)
- HEYL (hes related family bHLH transcription factor with YRPW motif like)
- CCM2L (CCM2 like scaffold protein)
- NPY5R (neuropeptide Y receptor Y5)
- MESP1 (mesoderm posterior bHLH transcription factor 1)
- SOX4 (SRY-box transcription factor 4)
- PPP1R13L (protein phosphatase 1 regulatory subunit 13 like)
- RBPJ (recombination signal binding protein for immunoglobulin kappa J region)
- DLL4 (delta like canonical Notch ligand 4)
- HEY2 (hes related family bHLH transcription factor with YRPW motif 2)
- HIF1A (hypoxia inducible factor 1 subunit alpha)
